# short ulna

Organism: Mus musculus (genes given as human orthologs)
Source: Harmonizome dataset MPO Gene-Phenotype Associations
Set type: phenotype
Association: gene-phenotype associations from phenotyping studies of knockout mice
Measurement: association by various assays depending on phenotype

Underdevelopment of the ulna. (Human Phenotype Ontology, HP_0003022)

Genes (42):
FGF9, IFT172, FBN1, NPR2, FGFR3, PAPPA2, GLI2, COL2A1, IHH, GDF5, RYK, PKDCC, ROR2, INPP4B, HOXD13, SFRP2, PRRX1, XYLT1, LNPK, PRKG2, PHEX, FGF18, GLI3, HOXA11, CHKB,
TBX15, TGFB2, ESR2, ESR1, BPNT2, POSTN, NABP2, BMP5, EVX2, PTHLH, PDS5B, SP8, THRA, EVC, WNT5A, FOXC1, SMPD3

Link: http://www.informatics.jax.org/searches/Phat.cgi?id=MP:0004359
